Organism: Danio rerio
Source: Gene Ontology annotations
Aspect: biological process
Evidence codes: IBA biological aspect of ancestor; IDA direct assay; ISS sequence or structural similarity

Genes annotated directly (2):
- gpr68 (G protein-coupled receptor 68): involved in, IBA
- nupr1b (nuclear protein 1b): acts upstream of or within, IDA PMID:20036747

Genes annotated directly: involved in, ISS (4):
- hvcn1 (hydrogen voltage gated channel 1)
- asic1b (acid sensing ion channel subunit 1b)
- asic1a (acid sensing ion channel subunit 1a)
- asic1c (acid-sensing (proton-gated) ion channel 1c)

Further genes annotated to more specific terms (1):
gpr4

GO term: cellular response to pH
Any process that results in a change in state or activity of a cell (in terms of movement, secretion, enzyme production, gene expression, etc.) as a result of a pH stimulus. pH is a measure of the acidity or basicity of an aqueous solution.
Identifier: GO:0071467
Parent terms: is a response to pH; is a cellular response to abiotic stimulus
Child terms with annotated genes: cellular response to acidic pH (1)
